# spinal cord disease

Organism: Mus musculus
Source: Alliance of Genome Resources disease annotations
Further genes annotated only to more specific terms: 389
Evidence codes: IEA electronic annotation

Pathologic conditions which feature SPINAL CORD damage or dysfunction, including disorders involving the meninges and perimeningeal spaces surrounding the spinal cord. Traumatic injuries, vascular diseases, infections, and inflammatory/autoimmune processes may affect the spinal cord.

Associated genes (257):
- Abcc8: implicated via orthology, IEA based on Abcc8 (Rno) | marker via orthology, IEA based on ABCC8 (Hsa), Abcc8 (Rno)
- Acan: marker via orthology, IEA based on Acan (Rno)
- Adamts13: marker via orthology, IEA based on Adamts13 (Rno)
- Adarb1: implicated via orthology, IEA based on Adarb1 (Rno)
- Adcy3: marker via orthology, IEA based on Adcy3 (Rno)
- Adcyap1: marker via orthology, IEA based on Adcyap1 (Rno)
- Adipoq (adiponectin, C1Q and collagen domain containing): marker via orthology, IEA based on ADIPOQ (Hsa)
- Adora1: marker via orthology, IEA based on Adora1 (Rno)
- Adora2a: marker via orthology, IEA based on Adora2a (Rno)
- Adra1a: marker via orthology, IEA based on Adra1a (Rno)
- Ager: marker via orthology, IEA based on Ager (Rno)
- Aif1: marker via orthology, IEA based on Aif1 (Rno)
- Akt1 (Akt serine/threonine kinase 1): marker via orthology, IEA based on Akt1 (Rno)
- Amigo3 (adhesion molecule with Ig like domain 3): marker via orthology, IEA based on Amigo3 (Rno)
- Ankrd1: marker via orthology, IEA based on Ankrd1 (Rno)
- Anp32b: marker via orthology, IEA based on Anp32b (Rno)
- Anxa1: marker via orthology, IEA based on Anxa1 (Rno) | implicated via orthology, IEA based on ANXA1 (Hsa)
- Anxa2: marker via orthology, IEA based on Anxa2 (Rno)
- Anxa5: marker via orthology, IEA based on Anxa5 (Rno)
- Apaf1: marker via orthology, IEA based on Apaf1 (Rno)
- Apex1: marker via orthology, IEA based on Apex1 (Rno)
- Apoe: marker via orthology, IEA based on Apoe (Rno) | implicated via orthology, IEA based on APOE (Hsa)
- Aqp1: marker via orthology, IEA based on Aqp1 (Rno)
- Aqp4: marker via orthology, IEA based on Aqp4 (Rno)
- Atg5: marker via orthology, IEA based on Atg5 (Rno)
- Atg7: marker via orthology, IEA based on Atg7 (Rno)
- Atm: marker via orthology, IEA based on Atm (Rno)
- Atp2a1: marker via orthology, IEA based on Atp2a1 (Rno)
- Atp2a2: marker via orthology, IEA based on Atp2a2 (Rno)
- Bambi: marker via orthology, IEA based on Bambi (Rno)
- Bax: marker via orthology, IEA based on Bax (Rno)
- Bcan: marker via orthology, IEA based on Bcan (Rno)
- Bcl2: marker via orthology, IEA based on Bcl2 (Rno)
- Bdnf: marker via orthology, IEA based on Bdnf (Rno) | implicated via orthology, IEA based on BDNF (Hsa), Bdnf (Rno)
- Becn1: marker via orthology, IEA based on Becn1 (Rno)
- Bmp2: implicated via orthology, IEA based on Bmp2 (Rno)
- Bmp4: implicated via orthology, IEA based on BMP4 (Hsa), Bmp4 (Rno)
- Bnip3: marker via orthology, IEA based on Bnip3 (Rno)
- Bnip3l: marker via orthology, IEA based on Bnip3l (Rno)
- Brca2 (breast cancer 2, early onset): marker via orthology, IEA based on Brca2 (Rno)
- C1qb: marker via orthology, IEA based on C1qb (Rno)
- Capn1: implicated via orthology, IEA based on Capn1 (Rno)
- Capzb: marker via orthology, IEA based on Capzb (Rno)
- Casp1: implicated via orthology, IEA based on Casp1 (Rno)
- Casp12: marker via orthology, IEA based on Casp12 (Rno)
- Casp3: implicated via orthology, IEA based on Casp3 (Rno)
- Casp9 (caspase 9): marker via orthology, IEA based on Casp9 (Rno)
- Cav1: marker via orthology, IEA based on Cav1 (Rno)
- Ccl12: marker via orthology, IEA based on Ccl12 (Rno)
- Ccl2: marker via orthology, IEA based on Ccl2 (Rno)
- Ccnd3: marker via orthology, IEA based on Ccnd3 (Rno)
- Ccne1: marker via orthology, IEA based on Ccne1 (Rno)
- Ccnh: marker via orthology, IEA based on Ccnh (Rno)
- Ccr2: marker via orthology, IEA based on Ccr2 (Rno)
- Cd163: marker via orthology, IEA based on Cd163 (Rno)
- Cd274: marker via orthology, IEA based on Cd274 (Rno)
- Cdc42: marker via orthology, IEA based on Cdc42 (Rno)
- Cdk1: marker via orthology, IEA based on Cdk1 (Rno)
- Cdk19: marker via orthology, IEA based on Cdk19 (Rno)
- Cdkn1b: implicated via orthology, IEA based on Cdkn1b (Rno)
- Chl1 (cell adhesion molecule L1-like): marker via orthology, IEA based on Chl1 (Rno)
- Cnr1: marker via orthology, IEA based on Cnr1 (Rno)
- Cnr2: marker via orthology, IEA based on Cnr2 (Rno)
- Cr2: marker via orthology, IEA based on Cr2 (Rno)
- Crh: marker via orthology, IEA based on Crh (Rno)
- Crp: implicated via orthology, IEA based on Crp (Rno)
- Csf2: implicated via orthology, IEA based on CSF2 (Hsa)
- Csf3 (colony stimulating factor 3 (granulocyte)): implicated via orthology, IEA based on CSF3 (Hsa)
- Cspg4: implicated via orthology, IEA based on Cspg4 (Rno) | marker via orthology, IEA based on CSPG4 (Hsa)
- Ctss: marker via orthology, IEA based on Ctss (Rno)
- Cttn: marker via orthology, IEA based on Cttn (Rno)
- Cxcl1: marker via orthology, IEA based on Cxcl1 (Rno)
- Cxcl10 (C-X-C motif chemokine ligand 10): marker via orthology, IEA based on Cxcl10 (Rno)
- Cyba: marker via orthology, IEA based on Cyba (Rno)
- Dab2: marker via orthology, IEA based on Dab2 (Rno)
- Dcc: marker via orthology, IEA based on Dcc (Rno)
- Dusp1: marker via orthology, IEA based on Dusp1 (Rno)
- Efnb2: marker via orthology, IEA based on Efnb2 (Rno)
- Egfr: implicated via orthology, IEA based on Egfr (Rno)
- Egr1: marker via orthology, IEA based on Egr1 (Rno)
- Eif5a: marker via orthology, IEA based on Eif5a (Rno)
- Elane: implicated via orthology, IEA based on Elane (Rno)
- Endog: marker via orthology, IEA based on Endog (Rno)
- Eno2: marker via orthology, IEA based on Eno2 (Rno)
- Ensa: marker via orthology, IEA based on Ensa (Rno)
- Epha3: marker via orthology, IEA based on Epha3 (Rno)
- Epha4: marker via orthology, IEA based on Epha4 (Rno)
- Epha7: implicated via orthology, IEA based on Epha7 (Rno)
- Ephb2: marker via orthology, IEA based on Ephb2 (Rno) | implicated via orthology, IEA based on Ephb2 (Rno)
- Epo: implicated via orthology, IEA based on EPO (Hsa) | marker via orthology, IEA based on Epo (Rno)
- Epor (erythropoietin receptor): marker via orthology, IEA based on Epor (Rno)
- Erbb3: marker via orthology, IEA based on Erbb3 (Rno)
- Esr1: marker via orthology, IEA based on Esr1 (Rno)
- Esr2: marker via orthology, IEA based on Esr2 (Rno)
- F2: marker via orthology, IEA based on F2 (Rno)
- Fadd: marker via orthology, IEA based on Fadd (Rno)
- Fas: marker via orthology, IEA based on FAS (Hsa), Fas (Rno)
- Fasl: marker via orthology, IEA based on FASLG (Hsa)
- Fgf1: implicated via orthology, IEA based on FGF1 (Hsa), Fgf1 (Rno)
- Fgf2: marker via orthology, IEA based on Fgf2 (Rno)
- Fgfr2: marker via orthology, IEA based on Fgfr2 (Rno)
- Fis1: marker via orthology, IEA based on Fis1 (Rno)
- Fkbp1b: implicated via orthology, IEA based on Fkbp1b (Rno)
- Flt1: marker via orthology, IEA based on Flt1 (Rno)
- Fn1: implicated via orthology, IEA based on FN1 (Hsa)
- Foxo3: marker via orthology, IEA based on Foxo3 (Rno)
- Foxp3: marker via orthology, IEA based on Foxp3 (Rno)
- Gap43: marker via orthology, IEA based on Gap43 (Rno)
- Gapdh: implicated via orthology, IEA based on Gapdh (Rno)
- Gapdhrt: implicated via orthology, IEA based on Gapdh (Rno)
- Gapdhrt2: implicated via orthology, IEA based on Gapdh (Rno)
- Gdnf: marker via orthology, IEA based on Gdnf (Rno) | implicated via orthology, IEA based on GDNF (Hsa)
- Gfap: marker via orthology, IEA based on Gfap (Rno)
- Ghsr: implicated via orthology, IEA based on Ghsr (Rno)
- Gja1: implicated via orthology, IEA based on Gja1 (Rno)
- Gjc2: marker via orthology, IEA based on Gjc2 (Rno)
- Got2: marker via orthology, IEA based on Got2 (Rno)
- Gper1: implicated via orthology, IEA based on Gper1 (Rno)
- Gpx3: marker via orthology, IEA based on Gpx3 (Rno)
- Grk6: marker via orthology, IEA based on Grk6 (Rno)
- Gsta4: marker via orthology, IEA based on Gsta4 (Rno)
- Hgf: implicated via orthology, IEA based on HGF (Hsa), Hgf (Rno) | marker via orthology, IEA based on Hgf (Rno)
- Hif1a (hypoxia inducible factor 1, alpha subunit): marker via orthology, IEA based on Hif1a (Rno)
- Hmgb1: marker via orthology, IEA based on Hmgb1 (Rno)
- Hmgcs1: marker via orthology, IEA based on Hmgcs1 (Rno)
- Hmox1: marker via orthology, IEA based on Hmox1 (Rno)
- Hrh3: implicated via orthology, IEA based on Hrh3 (Rno)
- Hsp90ab1: marker via orthology, IEA based on Hsp90ab1 (Rno)
- Hspb1 (heat shock protein family B (small) member 1): marker via orthology, IEA based on Hspb1 (Rno)
- Icam1: implicated via orthology, IEA based on Icam1 (Rno)
- Id1: marker via orthology, IEA based on Id1 (Rno)
- Id2: marker via orthology, IEA based on Id2 (Rno)
- Id3: marker via orthology, IEA based on Id3 (Rno)
- Ifnb1: implicated via orthology, IEA based on IFNB1 (Hsa) | marker via orthology, IEA based on Ifnb1 (Rno)
- Il10: marker via orthology, IEA based on Il10 (Rno)
- Il18: implicated via orthology, IEA based on Il18 (Rno)
- Il1b: marker via orthology, IEA based on Il1b (Rno)
- Il1r1: marker via orthology, IEA based on Il1r1 (Rno)
- Il1rn: marker via orthology, IEA based on IL1RN (Hsa) | implicated via orthology, IEA based on Il1rn (Rno)
- Il4: implicated via orthology, IEA based on Il4 (Rno)
- Il4ra: marker via orthology, IEA based on Il4r (Rno)
- Il6: implicated via orthology, IEA based on Il6 (Rno) | marker via orthology, IEA based on IL6 (Hsa), Il6 (Rno)
- Irf1: marker via orthology, IEA based on Irf1 (Rno)
- Irf5: marker via orthology, IEA based on Irf5 (Rno)
- Itih4: marker via orthology, IEA based on Itih4 (Rno)
- Jak2: implicated via orthology, IEA based on Jak2 (Rno)
- Jun (Jun proto-oncogene, AP-1 transcription factor subunit): implicated via orthology, IEA based on Jun (Rno)
- Kcnj10: marker via orthology, IEA based on Kcnj10 (Rno)
- Kcnk2: implicated via orthology, IEA based on Kcnk2 (Rno)
- Kdm6b: marker via orthology, IEA based on Kdm6b (Rno)
- Kdr: marker via orthology, IEA based on Kdr (Rno)
- Kif3b: marker via orthology, IEA based on Kif3b (Rno)
- Klk6: marker via orthology, IEA based on KLK6 (Hsa), Klk6 (Rno)
- Kmo: marker via orthology, IEA based on Kmo (Rno)
- Lep (leptin): marker via orthology, IEA based on Lep (Rno)
- Lrp1: implicated via orthology, IEA based on Lrp1 (Rno)
- Lrp5: marker via orthology, IEA based on Lrp5 (Rno)
- Lum: marker via orthology, IEA based on Lum (Rno)
- Map1b: marker via orthology, IEA based on Map1b (Rno)
- Map1lc3a: marker via orthology, IEA based on Map1lc3a (Rno)
- Map2: implicated via orthology, IEA based on Map2 (Rno)
- Map3k5: marker via orthology, IEA based on Map3k5 (Rno)
- Mapt (microtubule-associated protein tau): marker via orthology, IEA based on Mapt (Rno)
- Mdm2: marker via orthology, IEA based on Mdm2 (Rno)
- Met: marker via orthology, IEA based on Met (Rno)
- Mfn1: marker via orthology, IEA based on Mfn1 (Rno)
- Mfn2 (mitofusin 2): marker via orthology, IEA based on Mfn2 (Rno)
- Mif: marker via orthology, IEA based on Mif (Rno)
- Mmp2: marker via orthology, IEA based on Mmp2 (Rno)
- Mmp9: marker via orthology, IEA based on Mmp9 (Rno)
- Mpo: marker via orthology, IEA based on Mpo (Rno)
- Mrc1: marker via orthology, IEA based on Mrc1 (Rno)
- mt-Nd3: implicated via orthology, IEA based on Mt-nd3 (Rno)
- Mtor: implicated via orthology, IEA based on Mtor (Rno)
- Myrf: implicated via orthology, IEA based on Myrf (Rno)
- Napepld: marker via orthology, IEA based on Napepld (Rno)
- Ncf2: marker via orthology, IEA based on Ncf2 (Rno)
- Nefh: implicated via orthology, IEA based on Nefh (Rno)
- Nefl: implicated via orthology, IEA based on Nefl (Rno)
- Nefm: implicated via orthology, IEA based on Nefm (Rno)
- Nfe2l2: implicated via orthology, IEA based on Nfe2l2 (Rno)
- Nfkbia: marker via orthology, IEA based on Nfkbia (Rno)
- Ngf: implicated via orthology, IEA based on Ngf (Rno)
- Ngfr: marker via orthology, IEA based on Ngfr (Rno)
- Nkx6-1: implicated via orthology, IEA based on Nkx6-1 (Rno)
- Nlk: marker via orthology, IEA based on Nlk (Rno)
- Nos1 (nitric oxide synthase 1, neuronal): marker via orthology, IEA based on Nos1 (Rno)
- Nos2: marker via orthology, IEA based on Nos2 (Rno)
- Nos3: marker via orthology, IEA based on Nos3 (Rno)
- Nox4 (NADPH oxidase 4): marker via orthology, IEA based on Nox4 (Rno)
- Nqo1: marker via orthology, IEA based on Nqo1 (Rno)
- Nrg1: implicated via orthology, IEA based on Nrg1 (Rno)
- Ntf3: implicated via orthology, IEA based on NTF3 (Hsa)
- Ntf5: marker via orthology, IEA based on Ntf4 (Rno)
- Ntrk1: marker via orthology, IEA based on Ntrk1 (Rno)
- Ntrk2: implicated via orthology, IEA based on Ntrk2 (Rno)
- Ntrk3: marker via orthology, IEA based on Ntrk3 (Rno)
- Olig2: implicated via orthology, IEA based on Olig2 (Rno)
- Parp1: marker via orthology, IEA based on Parp1 (Rno)
- Pdcd1: marker via orthology, IEA based on Pdcd1 (Rno)
- Pdcd1lg2: marker via orthology, IEA based on Pdcd1lg2 (Rno)
- Pde4d: marker via orthology, IEA based on Pde4d (Rno)
- Pla2g2a: marker via orthology, IEA based on Pla2g2a (Rno)
- Pon1: implicated via orthology, IEA based on Pon1 (Rno)
- Ppard: marker via orthology, IEA based on Ppard (Rno)
- Ppargc1a: implicated via orthology, IEA based on Ppargc1a (Rno)
- Ppp1cc: marker via orthology, IEA based on Ppp1cc (Rno)
- Ppp1r15a: marker via orthology, IEA based on Ppp1r15a (Rno)
- Pten (phosphatase and tensin homolog): marker via orthology, IEA based on Pten (Rno)
- Ptgs1 (prostaglandin-endoperoxide synthase 1): marker via orthology, IEA based on Ptgs1 (Rno)
- Ptgs2: marker via orthology, IEA based on Ptgs2 (Rno)
- Ptprz1: marker via orthology, IEA based on Ptprz1 (Rno)
- Rad21: marker via orthology, IEA based on Rad21 (Rno)
- Rara: marker via orthology, IEA based on Rara (Rno)
- Rbmx: marker via orthology, IEA based on Rbmx (Rno)
- Rela: implicated via orthology, IEA based on Rela (Rno)
- Rgma: implicated via orthology, IEA based on Rgma (Rno)
- Rhoa: marker via orthology, IEA based on Rhoa (Rno)
- Robo1: marker via orthology, IEA based on Robo1 (Rno)
- Rpsa: marker via orthology, IEA based on Rpsa (Rno)
- Ryr1: implicated via orthology, IEA based on Ryr1 (Rno)
- Scn3a: implicated via orthology, IEA based on Scn3a (Rno)
- Serpinc1: implicated via orthology, IEA based on SERPINC1 (Hsa)
- Shh: implicated via orthology, IEA based on Shh (Rno)
- Siah1a: implicated via orthology, IEA based on Siah1 (Rno)
- Siah1b: implicated via orthology, IEA based on Siah1 (Rno)
- Sigmar1: marker via orthology, IEA based on Sigmar1 (Rno)
- Slc7a5: marker via orthology, IEA based on Slc7a5 (Rno)
- Slit2: marker via orthology, IEA based on Slit2 (Rno)
- Smurf1: marker via orthology, IEA based on Smurf1 (Rno)
- Socs2 (suppressor of cytokine signaling 2): marker via orthology, IEA based on Socs2 (Rno)
- Sod1: implicated via orthology, IEA based on SOD1 (Hsa)
- Sox2: marker via orthology, IEA based on Sox2 (Rno)
- Tacr1: implicated via orthology, IEA based on Tacr1 (Rno)
- Tbp: marker via orthology, IEA based on Tbp (Rno)
- Tert: implicated via orthology, IEA based on TERT (Hsa) | marker via orthology, IEA based on Tert (Rno)
- Tgfb1: implicated via orthology, IEA based on Tgfb1 (Rno)
- Tgfb2: implicated via orthology, IEA based on Tgfb2 (Rno)
- Thbd: implicated via orthology, IEA based on THBD (Hsa)
- Thbs1: marker via orthology, IEA based on Thbs1 (Rno)
- Tlr2: marker via orthology, IEA based on Tlr2 (Rno)
- Tnc: marker via orthology, IEA based on Tnc (Rno)
- Tnf (tumor necrosis factor): implicated via orthology, IEA based on Tnf (Rno)
- Tnfrsf1a: marker via orthology, IEA based on Tnfrsf1a (Rno)
- Tnfrsf1b: implicated via orthology, IEA based on TNFRSF1B (Hsa) | marker via orthology, IEA based on Tnfrsf1b (Rno)
- Top2a: marker via orthology, IEA based on Top2a (Rno)
- Traf7: marker via orthology, IEA based on Traf7 (Rno)
- Trp53: marker via orthology, IEA based on Tp53 (Rno)
- Trpa1: marker via orthology, IEA based on Trpa1 (Rno)
- Trpm4: marker via orthology, IEA based on Trpm4 (Rno)
- Ulk1: marker via orthology, IEA based on Ulk1 (Rno)
- Vegfa: marker via orthology, IEA based on Vegfa (Rno)
- Vhl: implicated via orthology, IEA based on Vhl (Rno)
- Vim: marker via orthology, IEA based on Vim (Rno)
- Vwf: marker via orthology, IEA based on Vwf (Rno)
- Xdh: marker via orthology, IEA based on Xdh (Rno)
- Xylt1: implicated via orthology, IEA based on Xylt1 (Rno)

Identifier: DOID:319
Synonyms: Myelopathies; Myelopathy; spinal cord diseases; Spinal Cord Disorder; spinal cord disorders
Parent terms: is a central nervous system disease
Child terms with annotated genes: myelomeningocele (1); spinal muscular atrophy (54); Stiff-Person syndrome (2); myelitis (32); syringomyelia (1); amyotrophic lateral sclerosis (153); Spinal Cord Neoplasms (4); primary cerebellar degeneration (204)
